Organism: Rattus norvegicus
Source: MSigDB C2, Enrichment Map gene sets
Note: members projected from human orthologs

Genes (20):
Mapkapk2, Ywhag, Th, Sfn, Ywhae, Tcf3, Ywhaz, Etv1, Ywhab, Lsp1, Srf, Cdc25b, Ywhah, Raf1, Mapk14, Tsc2, Creb1, Mapk11, Mapkapk3, Hspb1

Pathway: PID_P38_MK2_PATHWAY
